Organism: Schizosaccharomyces pombe
Source: Gene Ontology annotations
Aspect: molecular function
Evidence codes: IDA direct assay

Genes annotated directly (1):
- aps1 (diadenosine 5',5'''-p1,p6-hexaphosphate hydrolase Aps1): enables, IDA PMID:19462967

Further genes annotated to more specific terms (1):
- aph1

GO term: bis(5'-nucleosyl)-tetraphosphatase activity
Catalysis of the hydrolysis of P(1),P(4)-bis(5'-nucleosyl)tetraphosphate into two nucleotides.
Identifier: GO:0008796
Parent terms: is a pyrophosphatase activity
Child terms with annotated genes: bis(5'-nucleosyl)-tetraphosphatase (asymmetrical) activity (1)
